# TMEM165

Organism: Homo sapiens
Source: miEAA, miRTarBase mature

microRNAs (5):
- hsa-let-7a-5p
- hsa-miR-769-5p
- hsa-miR-26b-5p
- hsa-miR-17-5p
- hsa-let-7c-5p
